Organism: Homo sapiens
Source: Harmonizome
Gene-disease associations curated from genetic association studies

ABCB1 (vincristine pharmacokinetics; disease cluster belonging to disease group unknown (Genetic Association Database))
ABCC1 (gracile syndrome; GRACILE syndrome is an inherited lethal mitochondrial disorder characterized by fetal growth restriction (GR), aminoaciduria (A), cholestasis (C), iron overload (I), lactacidosis (L), and early death (E). (Orphanet Rare Disease Ontology, Orphanet_53693))
HLA-DRB1, HLA-DRB5, TAP1, TAP2 (echinococcosis; A parasitic helminthiasis infectious disease that involves parasitic infection of humans and domestic animals caused by the larval stages of tapeworms of the genus Echinococcus in the liver, lungs, spleen, brain, heart and kidneys. (Human Disease Ontology, DOID_1496))
ACE, MTHFR (microvascular angina)
HLA-DQA1, HLA-DRB1, MMP1, MMP3 (endometriosis; adenomyosis; disease cluster belonging to disease group reproduction (Genetic Association Database))
AGBL1, CD53, CRACR2A, FREM2, MCPH1, TTC7B (cytomegalovirus vaccines; disease cluster belonging to disease group infection (Genetic Association Database))
CYP3A5 (nifedipine disposition; disease cluster belonging to disease group other (Genetic Association Database))
SLC6A4 (fluoxetine treatment; disease cluster belonging to disease group other (Genetic Association Database))
FXN (cardiomyopathies; friedreich ataxia; scoliosis; disease cluster belonging to disease group cardiovascular (Genetic Association Database))
ACE, AGT, AGTR1, AGTR2, NOS3 (posttransplantation erythrocytosis; disease cluster belonging to disease group other (Genetic Association Database))
UGT1A1 (raltegravir)
FCGR2A, FCGR2B, FCGR3A (bullous pemphigoid; pemphigoid, bullous; disease cluster belonging to disease group unknown (Genetic Association Database))
HLA-DQB1, HLA-DRB1 (thyroiditis, hashimoto's; disease cluster belonging to disease group immune (Genetic Association Database))
MBL2 (candidiasis, vulvovaginal; vaginosis, bacterial; disease cluster belonging to disease group unknown (Genetic Association Database))
NOS1 (impulsiveness, venturesomeness and empathy; disease cluster belonging to disease group psych (Genetic Association Database))
COMT (pain; shoulder pain; disease cluster belonging to disease group unknown (Genetic Association Database))
CETP (macro- and microangiopathy; disease cluster belonging to disease group other (Genetic Association Database))
CSF2, CXCL8 (blindness; trachoma; disease cluster belonging to disease group vision (Genetic Association Database))
CTSO, PDGFC, TDO2 (speech perception in dyslexia; disease cluster belonging to disease group psych (Genetic Association Database))
ESR1 (osteoporotic fractures but polymorphisms; disease cluster belonging to disease group other (Genetic Association Database))
HLA-A, HLA-B, HLA-DRB1 (herpes zoster; neuralgia; disease cluster belonging to disease group infection (Genetic Association Database))
ALAD, VDR (lead nephrotoxicity; disease cluster belonging to disease group renal (Genetic Association Database))
CFTR (cholangitis, sclerosing;)
IL1B, IL1RN, IL6, SLC6A4 (thinness)
PAH (hyperphenylalaninaemia; disease cluster belonging to disease group metabolic (Genetic Association Database))
ADK, CACNA1S (tooth eruption; The tooth development process in which the teeth enter the mouth and become visible. (Gene Ontology, GO_0044691))
AR (androgen-insensitivity syndrome; virilism; disease cluster belonging to disease group unknown (Genetic Association Database))
HLA-DQA1, HLA-DRB1 (eosinophilia-myalgia syndrome;)
EPB41, GHR, MATN1 (prognathism; Abnormal prominence of the chin related to increased length of the mandible. (Human Phenotype Ontology, HP_0000303))
SLC6A4 (loneliness in adolescence; disease cluster belonging to disease group unknown (Genetic Association Database))

Collection: GAD Gene-Disease Associations
